POU3F2 (POU class 3 homeobox 2)
Homo sapiens, TFLink, small-scale evidence

Targets (16):
- AVP (arginine vasopressin): inferred by curator [TRED]; PMID 17202159
- CDH13 (cadherin 13): inferred by curator [TRRUST]; PMID 23069940, 29087512
- DDC (dopa decarboxylase): inferred by curator [TRRUST]; PMID 29087512, 9602135
- FABP7 (fatty acid binding protein 7): inferred by curator [TRRUST]; PMID 21771320, 29087512
- FOXP2 (forkhead box P2): chromatin immunoprecipitation assay, inferred by curator [GTRD, TRRUST]; PMID 27924024, 29087512, 23197593
- GNRH1 (gonadotropin releasing hormone 1): inferred by curator [TRED, TRRUST]; PMID 17202159, 11875100, 29087512
- GRM5 (glutamate metabotropic receptor 5): inferred by curator [TRED]; PMID 17202159
- IFNAR1 (interferon alpha and beta receptor subunit 1): chromatin immunoprecipitation assay, inferred by curator [GTRD, TRED]; PMID 27924024, 17202159
- KCNN3 (potassium calcium-activated channel subfamily N member 3): inferred by curator [TRED]; PMID 17202159
- MITF (melanocyte inducing transcription factor): inferred by curator [TRRUST]; PMID 18628967, 29087512
- NKX2-1 (NK2 homeobox 1): inferred by curator [TRRUST]; PMID 29087512, 23358112
- NTRK3 (neurotrophic receptor tyrosine kinase 3): inferred by curator [TRED]; PMID 17202159
- OXT (oxytocin/neurophysin I prepropeptide): inferred by curator [TRED]; PMID 17202159
- PAX3 (paired box 3): inferred by curator [TRRUST]; PMID 29087512, 22290434
- PDE5A (phosphodiesterase 5A): inferred by curator [TRRUST]; PMID 29087512, 21215707
- TYRP1 (tyrosinase related protein 1): inferred by curator [TRED]; PMID 17202159
